Gene list: GOBP_TRNA_WOBBLE_BASE_MODIFICATION
Species: Mus musculus
Database: MSigDB 2026.2.Mm, GO biological process
Description: tRNA wobble base modification
Exact source: GO:0002097

Members (32):
- Adat2 (adenosine deaminase, tRNA-specific 2)
- Adat3 (adenosine deaminase, tRNA-specific 3)
- Alkbh1 (alkB homolog 1, histone H2A dioxygenase)
- Alkbh8 (alkB homolog 8, tRNA methyltransferase)
- B3gntl1
- Ctu1 (cytosolic thiouridylase subunit 1)
- Ctu2 (cytosolic thiouridylase subunit 2)
- Dph3 (diphthamine biosynthesis 3)
- Elp1 (elongator complex protein 1)
- Elp2 (elongator acetyltransferase complex subunit 2)
- Elp3 (elongator acetyltransferase complex subunit 3)
- Elp4 (elongator acetyltransferase complex subunit 4)
- Elp5 (elongator acetyltransferase complex subunit 5)
- Elp6 (elongator acetyltransferase complex subunit 6)
- Gtdc1
- Gtpbp3 (GTP binding protein 3)
- Kti12 (KTI12 homolog, chromatin associated)
- Mocs3 (molybdenum cofactor synthesis 3)
- Mpst (mercaptopyruvate sulfurtransferase)
- Mto1 (mitochondrial tRNA translation optimization 1)
- Nat10 (N-acetyltransferase 10)
- Nsun2 (NOL1/NOP2/Sun domain family member 2)
- Nsun3 (NOL1/NOP2/Sun domain family member 3)
- Nsun4 (NOL1/NOP2/Sun domain family, member 4)
- Qng1 (Q-nucleotide N-glycosylase 1)
- Qtrt1 (queuine tRNA-ribosyltransferase catalytic subunit 1)
- Qtrt2 (queuine tRNA-ribosyltransferase accessory subunit 2)
- Slc35f2 (solute carrier family 35, member F2)
- Trmt112 (tRNA methyltransferase 11-2)
- Trmt9b (tRNA methyltransferase 9B)
- Trmu (tRNA 5-methylaminomethyl-2-thiouridylate methyltransferase)
- Urm1 (ubiquitin related modifier 1)
